PLCZ1 (Homo sapiens): relations recorded in curated interaction databases

PLCZ1 interacts with ACTC1 (IntAct/BioGRID) [PMID 30021884]; ALOX12B (BioGRID) [PMID 33961781]; CST6 (IntAct/BioGRID) [PMID 26186194, 28514442]; ECM1 (IntAct/BioGRID) [PMID 28514442]; HAL (IntAct/BioGRID) [PMID 26186194, 28514442]; HBD (BioGRID) [PMID 26186194]; KLK7 (IntAct/BioGRID) [PMID 26186194, 28514442, 33961781]; NPM1 (IntAct/BioGRID) [PMID 30021884]; PRKCSH (IntAct/BioGRID) [PMID 30021884]; RARA (BioGRID) [PMID 30021884]; SEMG1 (IntAct/BioGRID) [PMID 26186194, 28514442, 33961781]; SERPINA12 (IntAct/BioGRID) [PMID 26186194, 28514442, 33961781]; TGM1 (BioGRID) [PMID 33961781]; ZRANB1 (BioGRID) [PMID 35944360].